Heterotrimeric g-protein subunits (G-SUB)
Drosophila melanogaster, FlyBase gene groups

Identifier: FBgg0000458
Child terms with annotated genes: Heterotrimeric g-protein alpha subunits (G-SUB-A) (8); Heterotrimeric g-protein gamma subunits (G-SUB-G) (3); Heterotrimeric g-protein beta subunits (G-SUB-B) (3)

Heterotrimeric g-protein alpha subunits (G-SUB-A) (8):
- CG17760 (uncharacterized protein)
- CG30054 (uncharacterized protein)
- cta (concertina)
- Galphaf (G protein alpha subunit f)
- Galphai (G protein alpha subunit i)
- Galphao (G protein alpha subunit o)
- Galphaq (G protein alpha subunit q)
- Galphas (G protein alpha subunit s)

Heterotrimeric g-protein gamma subunits (G-SUB-G) (3):
CG43324, Ggamma1, Ggamma30A

Heterotrimeric g-protein beta subunits (G-SUB-B) (3):
Gbeta13F, Gbeta5, Gbeta76C
